Organism: Schizosaccharomyces pombe
Source: PomBase single-locus phenotype annotations

Genes whose perturbation gives this phenotype (1):
- pap1 (DNA-binding transcription factor, oxidative stress-responsive Pap1/Caf3): pap1delta (deletion, Substance quantification) PMID:18248428

Phenotype: increased cellular nitrite level
A cell phenotype observed in the vegetative growth phase of the life cycle in which the amount of nitrite (NO2-) ions measured in a cell is higher than normal.
Identifier: FYPO:0004143
Synonyms: increased cellular nitrite ion level; increased cellular nitrite ion level; increased cellular nitrite level during vegetative growth
Parent terms: is a increased level of substance in cell during vegetative growth
